# intracellular oxygen homeostasis

Organism: Homo sapiens
Source: Gene Ontology annotations
Aspect: biological process
Evidence codes: IBA biological aspect of ancestor; IDA direct assay; IEA electronic annotation; IMP mutant phenotype; ISS sequence or structural similarity; NAS non-traceable author statement

A homeostatic process involved in the maintenance of a steady state level of oxygen within a cell.

Genes annotated directly (9):
- HIF3A (hypoxia inducible factor 3 subunit alpha): involved in, IBA
- SOD2 (superoxide dismutase 2): involved in, IMP PMID:16179351
- EGLN1 (egl-9 family hypoxia inducible factor 1): involved in, IDA PMID:16956324
- HIF1A (hypoxia inducible factor 1 subunit alpha): involved in, IDA PMID:16956324; IBA
- ALAS2 (5'-aminolevulinate synthase 2): involved in, NAS PMID:16234850
- WNT7B (Wnt family member 7B): involved in, ISS
- EPAS1 (endothelial PAS domain protein 1): involved in, IBA
- AQP11 (aquaporin 11): involved in, IEA
- CIAO3 (cytosolic iron-sulfur assembly component 3): involved in, IDA PMID:16956324

Identifier: GO:0032364
Synonyms: cellular oxygen homeostasis
Parent terms: is a intracellular chemical homeostasis
